Regulator: Ebf4 (early B cell factor 4)
Species: Mus musculus
Database: RegNetwork

Targets (2):
Ebf3, Ebf1
